DUX4 (double homeobox 4)
Homo sapiens, ChEA3 tissue library, adipose

Content: genes co-expressed with the factor in samples of this tissue

Co-expressed genes (300):
HNRNPA1P6, MTATP6P11, FSHR, MTND5P9, GABRR1, MTCYBP3, OPRPN, RP11-638I8.1, SSX3, AK9, RP11-505K1.1, TCHHL1, RP11-25D10.2, OR1D4, RNASE11, OPN1MW3, BCL9P1, C17orf75, MTCYBP20, MTND6P9, TYW5, ZNF677, IMPG2, OR1D2, OR9Q2,
FRMPD2, CTD-2542C24.2, CEP135, ZNF681, MRLN, L2HGDH, TPRX1, ODF2L, OR1L8, CCT6B, SLC19A4P, PACRGL, MTCO3P18, HNRNPDP1, CIBAR1P2, OR6P1, MTND4P29, AK6P2, TPM3P2, LPAL2, GABRR3, OR6B2, TSBP1, KNOP1P5, OR11H13P,
RP11-313I2.7, RP11-809N15.3, RP11-159H10.1, ZNF620, ADGRG4, HRH4, AC139712.2, SPMIP5, OR10G3, OR6K2, SPATA31D4, CA6, USP33, FAM47E, AGBL1, OR11I1P, RP11-526A4.1, C2orf78, USP17L20, BP-21201H5.1, RP11-417J1.3, OR2AT4, ZKSCAN3, RP11-375A20.1, CCDC144NL,
RPS6P20, RP5-1000K24.2, OR5B21, SPEF2, NPAP1P6, SMR3A, MTCO3P29, MS4A18, ZNF660, HNRNPA3P9, CT45A2, LRRC57, ADAM3A, SPMIP8, UBE2DNL, MTCYBP13, TTLL2, RP11-624J6.2, MTATP6P18, MTND5P35, WASF1P1, MAB21L3, AK6P1, STMND1, OR4A14P,
OLA1P3, EEF1GP6, OR2AF1P, HNRNPA3P13, OR6D1P, ZNF519, GS1-388B5.1, PHF21B, VN1R83P, DNAJC10, COL6A4P1, AL354828.1, ZNF665, RP11-566K19.12, DCAF8L1, TPM4P1, RP11-231P20.2, KRT8P22, GGT2P, ABCC13, ANKRD34C, HNRNPA3P14, PPIP5K2, ZNF684, ZNF716,
AGBL4, MTND5P21, TCEANC2, XKR9, OR2T34, NME9, C4orf36, NSRP1, MTND5P32, UGT3A1, TMEM212, LDHAL6CP, ZNF738, ARHGAP42P4, OR51E2, TUBAP1, PAEP, KCNK18, MTCYBP24, WDPCP, ZNF737, FUT2, BLOC1S6, SSX5, SKINT1L,
PRRG4, GRM1, PARP15, PCDH11X, CDC73, KLF2P2, RP11-844G16.1, PTGES3L, DCDC1, P2RX5-TAX1BP3, OR7E94P, MTCYBP5, PABPC1P11, ACOXL, MTCYBP12, CHRNB4, GPX5, OR10K1, ARHGEF9, UTS2B, GLRA2, MTND6P17, MTCYBP15, CCL15, ZFP42,
POLK, CTD-2521M24.4, DSPP, HRG, TMPRSS11BNL, ACSM2B, ERVW-2, GRAMD4P7, TBC1D8B, CALN1, RP11-681L4.2, DDX18, MTND1P3, MTCYBP23, OR7D2, RP11-1217F2.9, KPNA5, RP11-368M16.3, RNF115, SCAI, RBM25, ACP6, MTCO1P1, ZGRF1, ZNF724,
POM121L2, DENND2C, MTCO1P49, ZNF519P3, FTO, TRGV9, OR1I1, DDX3P3, GPR139, MAS1, MIPOL1, TMEM182, FAM241A, CYSLTR1, TRMT10B, AL354828.2, ZBTB8A, LGSN, RP3-522P13.2, TRHR, CCDC150, UGT2A1, OR4D2, RP11-1217F2.21, ZNF431,
Z95704.3, AP1S3, LRTOMT, HAMP, ST8SIA5, RPL21P135, CYP2B6, ZFP14, FKBP4P8, ZNHIT6, CA10, MTATP6P3, DDX46, GSG1, SULT1B1, ANKRD30B, OR10D3, ZSCAN30, MOBP, RP11-461G12.2, MTND5P24, HTN3, HERC2P5, ACKR2, MTND1P14,
TMEM45A, FAM9C, GFI1B, HERC2P8, RP11-287J9.1, ZNF626, ZNF714, CFAP54, OR2H5P, DTWD2, POU5F1, RAB6C-AS1, RP11-153M7.3, FAR2P1, OPN1LW, CCER1, PABIR3, HSPD1P6, MUC7, MTND4P30, MTCO1P48, MTND5P1, ZNF639, FCRL4, ZC3H13,
OR2T5, ADAT2, ZNF585B, MGC2752, ZNF136, GOLGA6C, KRTAP10-5, ASTN2, ANP32D, HNRNPA1P40, SLC9A4, CDC27P3, CCDC186, GABPB2, POU2AF1, KIR3DL2, GOLGA4, FRK, ZNF587, ACBD7, CCDC125, SEH1L, TMEM192, GOLGB1, OR5AU1
